HSF2 (heat shock transcription factor 2)
Homo sapiens, RegNetwork

Targets (218):
AFF1-AS1, ALDOC, ALKAL2, ARL4D, ARL9, ATOH8, ATP13A5, ATP6V1A, ATP6V1G2-DDX39B, BCL2L15, BMPR1B, BPIFB1, BRF2, C1QTNF7, CA11, CARNS1, CBY2, CCT3, CCT4, CD276, CDH12, CHORDC1, CHST2, CLDN2, CNTD1,
COL13A1, COPZ2, CPEB3, DAZ2, DAZ3, DAZ4, DAZL, DCTN4, DDX28, DDX39B, DGCR2, DLG4, DMD, DMRT1, DNAH17, DNAJB1, DNAJB5, ELAVL4, ELF2, ELK3, ERF, FASTKD2, FBXO11, FBXW9, FGFR1OP2,
FHL1, FLJ12825, FOS, FSTL3, GAPDH, GDI1, GOT1L1, GPAT2, GPR68, GRM3, GRWD1, GTSE1, HCST, HEXIM1, HIF1A, HIKESHI, HIPK1, HIVEP2, HNRNPA1, HNRNPA1P10, HOTAIR, HOXB6, HOXB9, HOXC4, HSF1,
HSF2BP, HSF5, HSP90AA1, HSPA4, HSPA8, HSPB9, HSPD1, HTATIP2, HUS1B, HYCC1, IER5L, IQSEC3, JUN, KAAG1, KCNAB3, KCND1, KIN, KLF15, KNTC1, KRTAP13-1, KRTAP13-2, LAP3, LEMD3, LINC00114, LINC00548,
LINC00674, LINC01749, LOC100506474, LOC148709, MAP2K4, MAPK8, MARCHF9, MAT2A, MBD1, MDC1, MED10, MEG3, MIR1203, MIR152, MIR2116, MIR3185, MIR324, MIR382, MIR4268, MIR4706, MIR487A, MIR629, MIR655, MPI, MRPL2,
MRPL23-AS1, MYCL, NCAPD2, NCAPG, NLGN2, NNAT, NOL4, NOSIP, NR2C2, NUP62, NUTF2, OLFM3, OR11L1, OTX2-AS1, PAPOLB, PAQR6, PARVG, PDE4D, PFN2, PHKA2-AS1, PHOX2B, PIP4P2, PIP5K1A, PITPNB, PNISR,
PNMA1, PNMA2, PPM1L, PPP2R1A, PRAC1, PRAMEF17, PRR34-AS1, PRR5L, PRRT2, PTGES3, PTGS1, PZP2P, RAB30, RASGRP2, RGS1, RPL13AP17, SASH3, SCUBE3, SETD6, SFTA3, SLC25A11, SLC35E1, SLC35F6, SMAD1, SMG8,
SMURF2, SNORD117, SNORD15B, SNRNP40, SOCS2-AS1, SRGAP2, SRP54, ST13, ST3GAL5, ST3GAL6, SUCLG2, SUMO2, SUMO3, SYNPO2L, SYT14, TMEM238, TNFRSF21, TNFSF11, TOR2A, TRDN, TRHDE, TRIB1, TSSK3, TTC16, TTC41P,
TTC9C, TXN, TYW2, UBE2E2, UBE2I, UBR2, VANGL2, VIT, VWC2L, WDR76, XKR4, YEATS2, ZBED6, ZBTB20, ZC4H2, ZFHX2, ZMAT2, ZNF646
